MPDU1 (Homo sapiens): relations recorded in MSigDB transcription factor motif sets

MPDU1 has its expression controlled by ELK1; GABPA; GABPB2; MECOM; NRF1; SP1; YY1.